Organism: Homo sapiens
Source: DisGeNET, all sources
Class: Neoplastic Process

Score 0.3 or more (26):
- KRAS (KRas proto-oncogene, GTPase)
- BRAF (B-Raf proto-oncogene, serine/threonine kinase)
- NF1 (neurofibromin 1)
- KIAA1549 (KIAA1549)
- FGFR1 (fibroblast growth factor receptor 1)
- HIF1A (hypoxia inducible factor 1 subunit alpha)
- NTRK2 (neurotrophic receptor tyrosine kinase 2)
- PTPN11 (protein tyrosine phosphatase non-receptor type 11)
- HEY2 (hes related family bHLH transcription factor with YRPW motif 2)
- ACVR1 (activin A receptor type 1)
- AR (androgen receptor)
- ESR1 (estrogen receptor 1)
- ESR2 (estrogen receptor 2)
- HGF (hepatocyte growth factor)
- MET (MET proto-oncogene, receptor tyrosine kinase)
- MMP3 (matrix metallopeptidase 3)
- MMP9 (matrix metallopeptidase 9)
- NOTCH1 (notch receptor 1)
- NOTCH2 (notch receptor 2)
- TP53 (tumor protein p53)
- NCOA3 (nuclear receptor coactivator 3)
- LATS1 (large tumor suppressor kinase 1)
- NDRG1 (N-myc downstream regulated 1)
- DLL3 (delta like canonical Notch ligand 3)
- HEY1 (hes related family bHLH transcription factor with YRPW motif 1)
- LATS2 (large tumor suppressor kinase 2)

Score 0.1 to 0.3 (5):
CDKN2A, IDH1, IDH2, SDHA, FLCN

Score below 0.1, mostly text-mined (132):
EPHB2 MAPK1 RAF1 ATRX EGFR PTEN VEGFA OLIG2 H3P10 ABCB1 PIK3CA PIK3CB PIK3CD PIK3CG ZHX2 AKT1 DCX ERBB3 GTF2I KDR MGMT CD99 MAP2K7 SOX10 TXN
FAM131B IGF2BP3 TBC1D9 SGSM3 HIPK2 ADM PARP1 ANGPT2 APOD AQP1 AQP4 VPS51 CD34 CD63 COL1A1 COL2A1 CRK MAPK14 CTSL ERBB2 ERBB4 ETV1 ETV5 FABP7 FGFR3
FLT1 FN1 GFAP GLB1 GCLC GSTP1 HRAS HES1 IL1B IL13RA2 KIT RPSA LGALS3 LRP1 MATN2 MKI67 MYB PBX3 PCNA PMP22 MAPK8 PTPRA PTPRZ1 PXMP2 RASA1
RNASE3 S100A1 S100B SNAI2 SMARCB1 SOX2 SST ZEB1 TIMP1 TIMP4 NKX2-1 NR2E1 TNR TP73 TTF1 TWIST1 TYROBP AIMP2 ABCC3 PROM1 SOCS3 LGI1 GRAP2 ONECUT2 AKAP12
GIT2 MVP RAMP2 RAMP3 AHSA1 ALDH1L1 CIT PNKP MPRIP TARDBP PRDX5 RNF19A POLDIP2 ATP6V0A4 PHF20 IMP3 SAGE1 LHX9 MIB1 GOLPH3 COL18A1 ARHGAP24 DCLK3 ATP23 AZIN2
ASPRV1 DACT2 ZAR1 GADL1 NDUFS7 MIR15A MIR24-1

Disease: Pilocytic Astrocytoma
UMLS: C0334583
